microRNA set: NONMMUG001737
Species: Mus musculus
Database: miEAA, NPInter mature

microRNAs (6):
- mmu-miR-6367
- mmu-miR-292a-5p
- mmu-miR-6339
- mmu-miR-293-5p
- mmu-miR-290a-5p
- mmu-miR-351-5p
